Curated Gene Ontology annotations of one organism
Evidence codes: ISS sequence or structural similarity

mitochondrial inner membrane (cellular component, GO:0005743)
- MT-ND3 (NADH-ubiquinone oxidoreductase chain 3): located in, ISS

NADH dehydrogenase (ubiquinone) activity (molecular function, GO:0008137)
- MT-ND3: enables, ISS

mitochondrial electron transport, NADH to ubiquinone (biological process, GO:0006120)
- MT-ND3: involved in, ISS

Organism: Peromyscus melanotis
